Transcription factor: ZNF641 (zinc finger protein 641)
Species: Homo sapiens
Database: TransmiR v3, ChIP-seq

Level 1: binding at a predicted promoter (1):
hsa-mir-12136
